Organism: Homo sapiens
Source: Harmonizome dataset GWASdb SNP-Disease Associations
Set type: disease
Association: gene-disease associations by manual GWAS curation
Measurement: genetic association by data aggregation from genome-wide association and other genetic association studies

Genes (15):
- PRKAA1 (protein kinase AMP-activated catalytic subunit alpha 1)
- PSCA (prostate stem cell antigen)
- ADCY2 (adenylate cyclase 2)
- SOX6 (SRY-box transcription factor 6)
- GJA3 (gap junction protein alpha 3)
- SLC44A5 (solute carrier family 44 member 5)
- SMARCAD1 (SNF2 related chromatin remodeling ATPase with DExD box 1)
- SH2D4B (SH2 domain containing 4B)
- ZBTB20 (zinc finger and BTB domain containing 20)
- MTX1 (metaxin 1)
- TRIM46 (tripartite motif containing 46)
- LY6K (lymphocyte antigen 6 family member K)
- PCNP (PEST proteolytic signal containing nuclear protein)
- SPATA6L (spermatogenesis associated 6 like)
- ZBTB11 (zinc finger and BTB domain containing 11)

Gene set: stomach carcinoma
A stomach cancer that is located_in the stomach. (Human Disease Ontology, DOID_5517)
Link: http://jjwanglab.org/gwasdb/gwasdb2/gwasdb2/go_trait/DOID:5517
